Cocaine Abuse
Homo sapiens, Harmonizome dataset DisGeNET Gene-Disease Associations

A substance abuse that involves the recurring use of cocaine despite negative consequences. (Human Disease Ontology, DOID_809)

Link: https://www.disgenet.org/browser/0/1/0/C0009171
Set type: disease
Association: gene-disease associations curated from genetic association studies
Measurement: genetic association by data aggregation from genome-wide association and other genetic association studies

Genes (124):
- ACTB (actin beta)
- ADRA1A (adrenoceptor alpha 1A)
- AGO2 (argonaute RISC catalytic component 2)
- ANKK1 (ankyrin repeat and kinase domain containing 1)
- APOL2 (apolipoprotein L2)
- ARC (activity regulated cytoskeleton associated protein)
- ATP9B (ATPase phospholipid transporting 9B)
- BCHE (butyrylcholinesterase)
- BDNF (brain derived neurotrophic factor)
- CALM1 (calmodulin 1)
- CALM2 (calmodulin 2)
- CAMK2A (calcium/calmodulin dependent protein kinase II alpha)
- CAMK2B (calcium/calmodulin dependent protein kinase II beta)
- CAMK4 (calcium/calmodulin dependent protein kinase IV)
- CARTPT (CART prepropeptide)
- CCKBR (cholecystokinin B receptor)
- CCSER1 (coiled-coil serine rich protein 1)
- CDC25B (cell division cycle 25B)
- CES1 (carboxylesterase 1)
- CES2 (carboxylesterase 2)
- CHRM5 (cholinergic receptor muscarinic 5)
- CHRNA4 (cholinergic receptor nicotinic alpha 4 subunit)
- CNR1 (cannabinoid receptor 1)
- COL21A1 (collagen type XXI alpha 1 chain)
- COMT (catechol-O-methyltransferase)
- CREB1 (cAMP responsive element binding protein 1)
- CRH (corticotropin releasing hormone)
- CRHBP (corticotropin releasing hormone binding protein)
- CRHR1 (corticotropin releasing hormone receptor 1)
- CRHR2 (corticotropin releasing hormone receptor 2)
- DBH (dopamine beta-hydroxylase)
- DECR1 (2,4-dienoyl-CoA reductase 1)
- DNAH8 (dynein axonemal heavy chain 8)
- DRD1 (dopamine receptor D1)
- DRD2 (dopamine receptor D2)
- DRD3 (dopamine receptor D3)
- EGR1 (early growth response 1)
- EHMT2 (euchromatic histone lysine methyltransferase 2)
- ESR1 (estrogen receptor 1)
- ESR2 (estrogen receptor 2)
- FDFT1 (farnesyl-diphosphate farnesyltransferase 1)
- FGF2 (fibroblast growth factor 2)
- FKBP5 (FKBP prolyl isomerase 5)
- FOS (Fos proto-oncogene, AP-1 transcription factor subunit)
- FOSB (FosB proto-oncogene, AP-1 transcription factor subunit)
- GABBR1 (gamma-aminobutyric acid type B receptor subunit 1)
- GABRA2 (gamma-aminobutyric acid type A receptor subunit alpha2)
- GABRG2 (gamma-aminobutyric acid type A receptor subunit gamma2)
- GAD1 (glutamate decarboxylase 1)
- GAD2 (glutamate decarboxylase 2)
- GCC1 (GRIP and coiled-coil domain containing 1)
- GDNF (glial cell derived neurotrophic factor)
- GHRL (ghrelin and obestatin prepropeptide)
- GPBAR1 (G protein-coupled bile acid receptor 1)
- GPHN (gephyrin)
- GPSM1 (G protein signaling modulator 1)
- GRIA1 (glutamate ionotropic receptor AMPA type subunit 1)
- GRIA2 (glutamate ionotropic receptor AMPA type subunit 2)
- GRIN1 (glutamate ionotropic receptor NMDA type subunit 1)
- GRK3 (G protein-coupled receptor kinase 3)
- GRM5 (glutamate metabotropic receptor 5)
- HCRT (hypocretin neuropeptide precursor)
- HCRTR1 (hypocretin receptor 1)
- HDAC4 (histone deacetylase 4)
- HDAC5 (histone deacetylase 5)
- HOMER1 (homer scaffold protein 1)
- HOMER2 (homer scaffold protein 2)
- HTR1A (5-hydroxytryptamine receptor 1A)
- HTR1B (5-hydroxytryptamine receptor 1B)
- HTR2A (5-hydroxytryptamine receptor 2A)
- HTR2C (5-hydroxytryptamine receptor 2C)
- ICE2 (interactor of little elongation complex ELL subunit 2)
- ILK (integrin linked kinase)
- INTS8 (integrator complex subunit 8)
- JUND (JunD proto-oncogene, AP-1 transcription factor subunit)
- KLHL5 (kelch like family member 5)
- LRRC7 (leucine rich repeat containing 7)
- LRRK2 (leucine rich repeat kinase 2)
- MANEA (mannosidase endo-alpha)
- MAPK1 (mitogen-activated protein kinase 1)
- MAPK3 (mitogen-activated protein kinase 3)
- MECP2 (methyl-CpG binding protein 2)
- NGF (nerve growth factor)
- NPS (neuropeptide S)
- NPY (neuropeptide Y)
- NPY2R (neuropeptide Y receptor Y2)
- NR3C1 (nuclear receptor subfamily 3 group C member 1)
- NR4A2 (nuclear receptor subfamily 4 group A member 2)
- NRGN (neurogranin)
- NTRK2 (neurotrophic receptor tyrosine kinase 2)
- OPRK1 (opioid receptor kappa 1)
- OPRM1 (opioid receptor mu 1)
- PDYN (prodynorphin)
- PITX3 (paired like homeodomain 3)
- PLP1 (proteolipid protein 1)
- POMC (proopiomelanocortin)
- PRKAA1 (protein kinase AMP-activated catalytic subunit alpha 1)
- PRKAA2 (protein kinase AMP-activated catalytic subunit alpha 2)
- PRKAB1 (protein kinase AMP-activated non-catalytic subunit beta 1)
- PRL (prolactin)
- PRMT6 (protein arginine methyltransferase 6)
- RECK (reversion inducing cysteine rich protein with kazal motifs)
- RHOA (ras homolog family member A)
- RPS6KA5 (ribosomal protein S6 kinase A5)
- RUNX2 (RUNX family transcription factor 2)
- SCARB1 (scavenger receptor class B member 1)
- SGCG (sarcoglycan gamma)
- SIGMAR1 (sigma receptor chaperone 1)
- SLC17A8 (solute carrier family 17 member 8)
- SLC1A2 (solute carrier family 1 member 2)
- SLC6A3 (solute carrier family 6 member 3)
- SLC6A4 (solute carrier family 6 member 4)
- SMAD1 (SMAD family member 1)
- SMAD3 (SMAD family member 3)
- SMAD5 (SMAD family member 5)
- SMARCA4 (SWI/SNF related BAF chromatin remodeling complex subunit ATPase 4)
- SMURF1 (SMAD specific E3 ubiquitin protein ligase 1)
- SNCA (synuclein alpha)
- SRCIN1 (SRC kinase signaling inhibitor 1)
- SYT13 (synaptotagmin 13)
- TACR3 (tachykinin receptor 3)
- TENM3 (teneurin transmembrane protein 3)
- TYK2 (tyrosine kinase 2)
- WEE1 (WEE1 G2 checkpoint kinase)
